Organism: Homo sapiens
Source: ChEA3, Enrichr query co-occurrence library
Content: the 300 genes that most often appear with the factor in gene lists submitted for enrichment analysis

Co-occurring genes (293):
MOCOS, TINAGL1, NR5A1, BHLHE40, SLC6A2, EN1, LGALSL, LHX8, PPARG, NPPC, LMX1A, CXCL10, PTP4A3, FOS, CACNA1A, EN2, GATA3, EFNA2, TBX15, AURKB, CELSR1, NR5A2, IRF8, TFAP2B, ATF3,
FOXA2, GFI1, INSM1, LPAR1, MELTF, LHFPL3, DMTF1, MYOD1, FOXA1, GATA4, HOOK2, EOMES, TBX4, OTX2, SOX17, GBX2, C1QTNF1, FOXG1, VAX1, DLX1, MRTFA, RBFOX1, CADPS2, ALX4, MAFB,
FEZF2, RUNX3, HOXD11, FOXD3, NPTX2, BARX2, HOXD9, NEUROG2, FOXC2, RSPO2, PROX1, HOXD10, PITX2, POU4F2, EGR2, EBF1, TBR1, PAX5, TAC1, FOXQ1, PLPPR3, PAX7, ASCL2, PAX9, NEUROG1,
TBXT, YBX2, HOXC13, DMRT1, MSC, PHOX2A, ONECUT1, LHX5, STAT4, LGALS12, TWIST1, IRF4, PITX1, EGR1, GSC, VIPR2, GCM2, CLDN11, VAX2, EMX1, DLEC1, ALX1, POU4F3, PAEP, GSX1,
CPAMD8, PGR, CRABP1, EMX2, POU3F3, NR4A2, TBX20, FOXB1, ZIC1, PRDM1, FOXC1, ESRRG, WT1, NEUROD1, TMEM132D, BARHL2, FOXA3, HAND1, SP8, MSX2, HOXD13, GRM8, ZBTB16, HOXD12, HES2,
ATOH1, SIM2, KCNK2, ADH7, LIN28A, CUX2, EGR4, KCNMA1, MYC, GFRA1, TWIST2, LMX1B, MEIS2, GFI1B, LHX2, HOXD8, DKK2, TBX3, DLX5, RFX4, NR2E1, TFAP2A, ALX3, KLF4, NLRP6,
FZD9, EVX1, MLF2, NR2F2, SIX6, FOXF2, S100A9, MSX1, NOBOX, KCNQ1, E2F8, NR0B1, NR1H4, SNAI2, TBX1, TFAP2C, CDH19, PAX6, SOX2, GSX2, MLXIPL, SOX14, CCK, HOXB13, OSER1,
EGR3, OLIG2, GSC2, DCC, CCNA1, POU3F2, OLIG3, PCDH8, SALL3, CPA4, HMX3, CYP1A1, TRPM2, IGFBP3, BARX1, SPIC, PAX8, DMRTA2, WNT7A, NAPSA, SIM1, VSX2, ONECUT2, FOXF1, PAX3,
BHLHE22, LOXL2, ELAVL2, NR4A3, S100G, PKN1, CALCB, ISL1, PRKRA, HECA, PHOX2B, MYF6, WIF1, DLK1, CARTPT, RUNX1, RXRG, PAX1, CPNE1, DLX6, RREB1, ZIC2, HOXC4, OLIG1, STAG3,
SNAI1, TBX5, GRIN2B, GCM1, ESR1, DLX3, SV2C, FAM3B, GATA5, S100A8, IL12RB2, PCDHGA5, ACTA1, TCF21, FOXI1, TCL1A, EFNA5, LHX3, HOOK1, FOSL2, UNCX, AIRE, ESR2, GTPBP4, GDNF,
GALR1, LHX9, LRP1B, CREB3L1, RSPO1, MNX1, ASIC2, ZFHX3, FOXL1, MEOX2, PAX2, STAT1, COLEC11, DLX2, JUN, PXDN, CRMP1, MYF5, FERD3L, HESX1, MOV10L1, NPAS4, FMO4, MMP9, ZFHX4,
SHOX2, TAFA4, PCDHB16, ZIC4, SOX30, TBX21, GRID1, ADCYAP1, RARA, PTF1A, SP5, FRZB, SLC12A5, CNTN4, GATA2, HNF1B, KRT27, ABCD1

Transcription factor: FIGLA (folliculogenesis specific bHLH transcription factor)
